Gene list: Multicystic renal dysplasia bilateral
Species: Homo sapiens
Database: Enrichr library Rare Diseases AutoRIF Gene Lists
Set type: genes associated with a disease
Resource: https://amp.pharm.mssm.edu/geneshot/

Genes (30):
AGTR2, BAD, C2, C3, CAST, CDC5L, EGF, FGFR2, FGFR3, GALE, GDNF, HAVCR1, HNF1A, HNF1B, LEP, LHX1, MAG, MARCO, MDK, MKS1, MYB, PAX2, PKD2, PKHD1, POLE,
PTER, REN, RET, SALL1, USF2
